# LSM6

Organism: Homo sapiens
Source: Harmonizome dataset Pathway Commons Protein-Protein Interactions
Set type: interacting protein
Association: protein-protein associations from low-throughput or high-throughput protein-protein interaction data
Measurement: association by data aggregation

LSM6 homolog, U6 small nuclear RNA associated (S. cerevisiae). Sm-like proteins were identified in a variety of organisms based on sequence homology with the Sm protein family (see SNRPD2; MIM 601061). Sm-like proteins contain the Sm sequence motif, which consists of 2 regions separated by a linker of variable length that folds as a loop. The Sm-like proteins are thought to form a stable heteromer present in tri-snRNP particles, which are important for pre-mRNA splicing.[supplied by OMIM, Apr 2004] (NCBI Entrez Gene Database, 11157)

Genes (680):
A1CF ABCF1 ABT1 ACLY ADD1 ADD3 ADSL AHNAK AIMP1 AIMP2 AKAP7 ALDOA ALKBH5 ALYREF ANXA2 AP2A1 AP2B1 AP2M1 API5 APP AQR ARHGEF2 ASCC2 ASCC3 ASF1A
ASF1B ASPH ATAD3A ATIC ATP5F1C ATP5F1D ATP5PB ATP5PO ATXN2L AUH BCLAF1 BUD23 BUD31 BYSL C19orf53 C1QBP CALD1 CALML3 CAMK2G CAPRIN1 CAVIN1 CCAR1 CCDC59 CCDC88C CDC42
CDC5L CELF1 CELF2 CFAP410 CHCHD1 CHD3 CIRBP CKAP4 CKAP5 CKB CLNS1A CMSS1 CMYA5 CNBP CNP COBLL1 COL17A1 COLGALT1 CPSF1 CPSF2 CPSF3 CPSF6 CPSF7 CPT1A CRYBG1
CRYZ CSDE1 CSNK1A1 CSTF1 CSTF2 CSTF3 CTNND1 CWF19L1 DAP3 DARS1 DARS2 DAZAP1 DBR1 DCP1A DCP1B DCP2 DDX1 DDX17 DDX18 DDX21 DDX23 DDX39B DDX3X DDX3Y DDX42
DDX46 DDX47 DDX5 DDX50 DDX54 DDX55 DDX56 DDX6 DECR1 DECR2 DHRS2 DHX15 DHX16 DHX37 DHX38 DHX8 DHX9 DIS3 DKC1 DNAH1 DNAJC9 DPY30 DRG1 DTYMK DUS3L
EDC3 EDC4 EEF1E1 EFTUD2 EHHADH EIF2AK2 EIF2S1 EIF2S2 EIF2S3 EIF3A EIF3B EIF3C EIF3D EIF3E EIF3F EIF3G EIF3H EIF3I EIF3K EIF3L EIF3M EIF4B EIF4E2 EIF4G1 EIF4H
ELAVL1 EMG1 EML4 EPB41 EPB41L1 EPB41L2 EPRS1 ERH ERI1 ESF1 EWSR1 EXOSC4 EXOSC5 EXOSC6 FABP4 FASTKD2 FBL FEN1 FGFBP1 FHOD1 FIP1L1 FMR1 FN1 FRG1 FUBP1
FUBP3 FUS FXR1 G3BP1 G3BP2 GAPDH GAR1 GDF15 GEMIN2 GEMIN5 GPHN GPKOW GRB7 GRWD1 GTF2B GTF2E1 GTF2E2 GTF2I GTPBP1 GTPBP10 GTPBP4 GUF1 GVINP1 H1-0 H1-10
H1-2 H1-3 H1-4 H1-5 H3-3A H4C6 HACD3 HADHA HADHB HARS1 HARS2 HDLBP HEXIM1 HEXIM2 HKDC1 HMGB1 HMGB2 HMGB3 HNF4A HNRNPA0 HNRNPA1 HNRNPA2B1 HNRNPA3 HNRNPAB HNRNPC
HNRNPD HNRNPDL HNRNPF HNRNPH1 HNRNPH3 HNRNPK HNRNPL HNRNPLL HNRNPM HNRNPR HNRNPU HNRNPUL1 HNRNPUL2 HPSE HSD17B4 HSDL2 HSPA1B HSPA8 HSPA9 HTATSF1 IARS1 IFI16 IGF2BP1 IGF2BP2 IGF2BP3
IK ILF2 ILF3 IMP3 IQGAP1 ISY1 KARS1 KCNAB1 KCNAB2 KCTD12 KDM5B KHDRBS1 KHSRP KIF2A KPNA2 KPNB1 KRT31 KRT33B KRT34 KRT81 KRT85 LAD1 LAMA5 LARP1 LARP4
LARP4B LARS1 LDHA LDHB LGALS7B LIG3 LIN28B LIN7C LONP1 LRPPRC LRRC15 LRRC47 LRRC59 LSG1 LSM1 LSM14A LSM14B LSM2 LSM3 LSM4 LSM5 LSM7 LUC7L LUC7L2 LUC7L3
LYZ MAP1S MAP4 MAP4K4 MARCKS MARCKSL1 MARS1 MATR3 MCM3 MCM5 MCRS1 MED1 MEPCE METTL1 MGME1 MICU1 MOGS MPG MPHOSPH10 MPO MRM1 MRPL11 MRPL40 MRPL48 MRPS11
MRPS12 MRPS14 MRPS18B MRPS18C MRPS2 MRPS23 MRPS27 MRPS28 MRPS31 MRPS34 MRPS35 MRPS9 MSH2 MSH6 MSI2 MTDH MTHFD1 MTHFD1L MTREX MYBBP1A MYH2 MYH4 N4BP2L2 NAA38 NAPG
NARS1 NARS2 NELFB NELFE NFATC2IP NME2 NME4 NMT1 NOA1 NOB1 NOC4L NOLC1 NONO NOP14 NOP16 NOP53 NOP56 NOP9 NPLOC4 NPM1 NSRP1 NSUN2 NUCLEOLIN NUDT16 NUDT21
NUFIP2 NUSAP1 NXF1 PABPC1 PABPC4 PABPN1 PARP1 PATL1 PBXIP1 PCBP1 PCBP2 PDF PECR PEG10 PEG3 PES1 PFDN1 PFDN4 PFDN5 PFDN6 PGAM2 PGD PIP4K2A PKP3 PLEC
PLK1 PNN PNO1 POLD1 POLD2 POLD3 POLDIP3 POLR1C POLR2A POLR2B POLR2C POLR2E POLR2H POLR2I POLR3A POLR3C POLRMT POP1 POP4 POP5 PPIH PPIL4 PPP1CA PPP1R10 PRKCI
PRKDC PRMT1 PRP4K PRPF19 PRPF3 PRPF31 PRPF4 PRPF6 PRPF8 PRRC2A PRRC2C PSMD11 PSPC1 PTBP1 PTBP3 PTCD1 PTCD3 PUF60 PUS1 PUS7 PUS7L QARS QKI RAMAC RANBP2
RARS1 RARS2 RASAL3 RAVER1 RBM10 RBM12 RBM14 RBM15 RBM19 RBM22 RBM26 RBM27 RBM3 RBM39 RBM42 RBMX RECQL RFC1 RFC2 RFC3 RFC4 RFC5 RMP64 RNASEH1 RNF40
RNMT RPF2 RPL10 RPL15 RPL17 RPL18 RPL19 RPL21 RPL22 RPL23 RPL23A RPL24 RPL26 RPL26L1 RPL27 RPL27A RPL3 RPL31 RPL32 RPL35 RPL36A RPL37 RPL38 RPL5 RPL6
RPL7A RPL8 RPLP2 RPN1 RPP30 RPP38 RPS10 RPS11 RPS12 RPS13 RPS14 RPS15 RPS15A RPS17 RPS18 RPS2 RPS23 RPS24 RPS25 RPS26 RPS27 RPS28 RPS29 RPS3 RPS3A
RPS4X RPS4Y2 RPS6 RPS7 RPS8 RPS9 RPSA RRP12 RRP15 RSL1D1 RTCA RTCB RTRAF RUVBL1 RXRB S100A10 SAFB2 SART1 SART3 SCAF11 SDAD1 SELENBP1 SEPTIN2 SEPTIN9 SERBP1
SF1 SF3A1 SF3A2 SF3A3 SF3B1 SF3B2 SF3B3 SF3B4 SF3B5 SFPQ SGPL1 SHMT2 SLC1A3 SLC25A3 SLIRP SMARCAL1 SMARCC1 SMN2 SMU1 SMURF2 SND1 SNRNP200 SNRNP27 SNRNP40 SNRNP70
SNRPA1 SNRPB2 SNRPC SNRPD1 SNRPD2 SNRPD3 SNRPF SOX15 SOX2 SPATS2L SRBD1 SREK1 SRP14 SRP9 SRPRB SRRT SRSF1 SRSF11 SRSF2 SRSF3 SRSF4 SRSF5 SRSF6 SRSF7 SRSF9
SSB SSBP1 STAU1 STRAP SUB1 SUPT4H1 SUPT5H SYMPK SYNCRIP SYNE1 TAF15 TARDBP TARS2 TBL2 TFAM TFB2M TFPI THRAP3 THUMPD1 TIA1 TIAL1 TJP1 TJP2 TMEM214 TOP1
TOX4 TP53 TRA2B TRIM25 TRIM28 TRIM29 TRMT112 TRMT2A TRMT6 TRMT61A TRMT61B TSLIG2 TSLIG3A TSLIG3B TSN TUBB TUFM TUT1 TXN TXNL4A U2AF1 U2AF2 U2SURP UBA52 UBAP2L
UBC UHRF1 UPF1 USP10 USP15 USP39 USP4 USP7 VBP1 VSIG8 WDR6 XAB2 XRCC1 XRCC5 XRCC6 XRN1 XRN2 YARS2 YBX1 YBX3 YTHDF2 YTHDF3 YWHAE ZC3H15 ZC3H4
ZC3HAV1 ZCCHC8 ZFP91 ZNF787 ZRANB2

Link: http://www.ncbi.nlm.nih.gov/gene/11157
